Rhabdomyosarcoma
Homo sapiens, Harmonizome dataset DISEASES Text-mining Gene-Disease Association Evidence Scores 2025

Set type: disease
Association: gene-disease associations from automated text-mining of biomedical literature
Measurement: association by text-mining

Genes (1284):
PAX3, MYOG, MYOD1, PAX7, FOXO1, RHD, EWSR1, CD99, CD99L2, TP53, MYCN, PTCH1, SSX2, VGLL2, MB, NF1, SMARCB1, FGFR4, CD34, MDM2, IGF2, AKT1, ALK, GLI1, NCOA2,
IGF1R, SYP, MYF5, KIT, DICER1, ENO2, PIK3CA, SSX1, WT1, MTOR, TFCP2, MYC, MYF6, NCAM1, CDK4, SUFU, SHH, PIK3CG, CALD1, PIK3CB, PIK3CD, BCL2, DUX4, SMO, EGFR,
CDKN2A, CTNNB1, KRAS, HRAS, CCNB3, FUS, ERBB2, PTEN, GLI2, NRAS, MYH14, CCND1, PDGFRA, PTPRC, BRAF, TLE1, GAPDH, SOX10, FGFR1, SS18, RHCE, ACTB, SMARCA4, NKX2-2, PECAM1,
MET, TFE3, EZH2, CDKN1C, GLI3, NUTM1, CASP3, TGFB1, SOX2, ETV6, FOXO4, CD274, PDGFRB, KRT7, AFP, IGF1, NTRK1, PXDN, PXDNL, ASPSCR1, CD8A, SRC, NTRK3, HDAC9, PARP1,
CDH1, SSX4, SSX4B, CD68, STAT3, EGF, H3-3B, MME, ABL1, CDKN1A, BRD4, NCOA1, SIX1, ESR1, BCL2L1, FOXO3, CXCR4, MCL1, YAP1, TNFRSF8, FOXO6, CD4, H3C12, IHH, HMGA2,
PTCH2, HIF1A, ETV4, ATM, H3-5, H3-4, H3C13, KDR, ANXA5, PVR, PAX8, CDK6, ATRX, TEAD1, SNAI1, BIRC5, ETV1, POU5F1, MAPK3, FGF2, SSX2B, FGFR3, IL2, PTPN11, CD44,
CALB2, MAP2K1, PROM1, CDK2, NANOG, RPS6KB1, JUN, IFNG, GPC5, BRCA1, SUZ12, YY1, HEY1, PAX5, CCND2, FN1, FGFR2, EZR, TERT, HEATR3, CTAG1B, STAT6, KRT20, RET, SOS1,
EML4, PLK1, CXCL12, CDK1, GPC3, ALB, CD276, TNF, NAB2, MMP9, WWTR1, PATZ1, CTLA4, CHGA, CCNB1, PIK3C3, BCL2L11, SNAI2, BRCA2, BUB1B, EIF4EBP1, IGFBP6, ARHGEF25, AURKA, NPM1,
GSK3B, FLI1, KRT5, GFAP, INSR, BAX, IL6, ANO1, EP300, CCNL2, HGF, HDAC1, CASP8, DNTT, FOXM1, DROSHA, DHH, CSF2, NOTCH1, CDH2, CHEK1, FLT1, ROS1, SALL4, INS,
E2F1, INO80D, TPM3, CD19, HSP90AB1, CHEK2, CSF3, PMAIP1, TSC2, FOS, PHOX2B, HSP90AA1, CASP9, MMP2, NF2, CXCR2, FHL2, FRS2, PDGFB, SATB2, PGR, CDKN1B, FLT3, BMI1, CDC42,
COMMD3-BMI1, FGF8, CDKN2B, KDM1A, FLII, PRKDC, FOXF1, CEACAM5, RASA1, ZEB1, EGR1, FGF4, NFATC2, HHIP, MSC, B3GAT1, ARID1A, DYNC1I2, IGFBP3, FBXW7, CCNA2, MAML3, TWIST1, RHOA, DNMT1,
ABCB1, KAT2B, GATA3, VGLL3, FGF3, IDH1, CCNA1, DYRK1B, PAF1, PCNA, SDHC, CSF1R, PRAME, CREB1, TNFRSF10B, NES, ABCG2, AXL, ERBB3, CAMTA1, KLF4, TCHP, NR4A3, MEIS1, MYH6,
GPC2, PLAG1, CCL2, PDCD1, FGF9, FGF7, MITF, MSH6, PMS2, FGF10, CXCL8, IRS1, WEE1, ZC3H7B, CITED2, IGF2R, FGF18, NFKB1, CAV1, FGF6, IL1B, EIF4E, FGF17, RAG2, KLRK1,
ZNF609, MSH2, IFNA1, FGF5, TFAP2B, AR, CREB3L1, SCARB2, RUNX1, CD163, CYCS, BANF1, CEP57, EIF4G1, SPN, MLH1, RASSF1, IL15, MYB, FGF16, JAZF1, FGF22, FASLG, SELPLG, FGF20,
DUXB, ARHGAP25, BCR, CD33, JARID2, CDH15, MDM4, IL10, CREB3L2, ATF1, AURKB, SHOC2, RB1, MSTN, SOX9, MEF2C, CD1E, CDH17, CTCF, FGF13, CKM, XIAP, CD1A, HDAC2, CDK9,
RANBP2, NOTCH3, LATS1, TPM4, CD28, TACC1, MSN, FLT4, KRT8, CD1B, RELA, MPO, RAF1, MEF2A, IGFBP2, SDHB, HDAC4, MYCL, PAX2, EPHA2, SLC2A1, ERBB4, NKX2-1, TBX2, SLC67A1,
GPC1, OLIG2, MEF2D, MUC4, KIF7, PTK2, CD1D, EIF2AK3, ACTL6A, LOX, TNFRSF9, CLTC, DNMT3A, HDAC3, SKP2, DNMT3B, PRKCA, CREBBP, H2AX, CD1C, RICTOR, PLAUR, GRB2, RPTOR, RDX,
BCL6, PAX6, CD24, YWHAE, EPCAM, USP6, VIM, TOP2A, JAG1, MGMT, SMARCA2, DNAH8, COL1A1, CD79A, SDC1, ALDH1A1, TNFSF10, KMT2A, TUNAR, CD247, SMAD4, PTGS2, LEUTX, RARA, SMAD3,
STAT1, POTEF, CCNE1, SIRT1, NR0B1, BCOR, STAG2, ISL1, CKB, CKMT2, INSM1, KRT19, FUT4, IDH2, KLK3, DGCR8, NR4A1, MAPK1, ITGAM, CKMT1B, ZEB2, GZMB, TP63, RAD51, NOTCH2,
RUNX2, HNRNPK, CSF1, HNF4A, IL4, SUV39H1, JAK2, MAGEA1, CCK, FOXP3, FOXF2, GPC6, AKT2, SRF, AGO2, FCGR1A, CDC25A, CCN2, TNFSF9, WNT3A, EHMT2, CCN1, TOP1, HSPA4, NGFR,
LIN28B, TYR, FAM193B, IFNB1, DIABLO, PRF1, MYOCD, IDO1, LOC102723407, HES3, OS9, CD86, PRKACA, RPS7, DLK1, CDK7, NUTM2B, KAT2A, VCL, SHC1, ALPP, BRD3, SP1, MAGEA4, DMD,
LIN28A, ASCL1, MYL1, HDAC6, CD80, KITLG, KAT6A, PXN, VEGFC, SPRED1, PRKACB, GAS1, BIRC2, CA9, TACC3, CCND3, ICAM1, H3-3A, NCR3, PRKACG, MEST, FANCD2, FKBP1A, TCF3, AKT3,
IL7, TNFRSF10A, IGFBP5, B2M, TEK, RABIF, SOS2, CDKN3, BRD2, ITGB1, HAVCR2, NUCLEOLIN, SGK1, ATIC, DHX9, ELAVL1, EPAS1, NUTM2A, MYH1, THY1, DLL1, XPO5, CHD4, MAPK8, CCL5,
NUP98, ABCC1, RECQL4, RPS6KB2, LAG3, MAGEA3, NTRK2, SMAD2, SPRY1, SOX8, STK11, STIM1, YES1, ARID1B, PKM, SETD2, CDH4, HAND2, IGF2BP1, PIWIL1, CFLAR, LEF1, PIWIL4, WNT5A, ENG,
PTBP1, FOXL2, TCF12, DES, GADD45A, AXIN1, FRZB, WNT1, AMER1, CD47, MLST8, RBPJ, TH, CD226, CD5, CDX2, PDCD4, CRKL, ANKRD2, CCN3, TWIST2, JAK1, APEX1, KIAA1549, GLB1,
SPRY4, FOXC2, KRT18, PPARG, SIX4, SPRY2, IGFBP1, PALB2, LIFR, XRCC5, WRN, TGFBR2, PDCD1LG2, MAPKAP1, H4C6, HLA-A, BECN1, CXCL10, L1CAM, H2BC21, MAML1, LCK, FBN2, TBX3, KCNQ1,
CD55, RPS6KA1, DYRK1A, FCGR3A, CXCL1, DYSF, RAD50, GPT, IL1A, ILK, CENPE, FOXR2, FANCC, PRMT5, THBS1, NCR2, MST1R, MYL4, SMARCC1, CDC20, CXCL11, CD248, GOLPH3L, MAP2K2, TBP,
MMP14, MUC1, HPRT1, FOSB, FOXR1, KMT2D, ARG1, BMP4, NCOR1, DKK1, BTRC, FGF1, HDAC8, LMNA, PIK3R1, IL3, PAX9, BRD9, ANXA2, PLAGL1, CXCR1, DDX53, CR2, TYRO3, MUTYH,
NFKBIA, EXT2, NFIB, AXIN2, EPHB4, EIF4A2, FURIN, CSNK1A1, FOXA1, ULBP2, FANCA, UCHL1, HOXA9, SDHA, CEBPA, MMP1, E2F3, CYP3A4, YBX1, SGCA, MLLT3, PLEK2, XRCC6, PDPN, FCGR3B,
APAF1, IGF2BP2, EIF4A1, ANPEP, PAX1, ETS1, SPP1, CCNE2, PLEK, ERAS, SERPINA3, SRSF1, GPX4, RHEB, MED12, PHB2, KDM6A, CDH3, PDGFA, TLR7, IFNA2, PLAU, GNAS, TOP1MT, GOLPH3,
KDM4B, ERVW-1, TNFRSF4, SRPK3, STAT5B, LDHA, CCR2, EXT1, PRKAR1A, DNAJA4, JAG2, IRS2, H4C7, CRP, ITGA9, SMARCC2, EYA2, EIF2AK2, LAMP1, SERPINA1, CASZ1, PBX1, CXCL5, CD40, SLC45A3,
PTHLH, RASSF5, KDM2B, CD38, CARM1, MSLN, NOG, HIP1, FGF19, DUSP6, MYH2, LZTR1, CD22, DAXX, TLR4, DCTN1, TMC6, PAK4, H2AC20, IL13, TNNT3, RPS6, H2AC18, ENO3, SEC31A,
LIF, VCAM1, HNRNPA1, IKBKB, TNNC2, AKT1S1, STAT5A, CSPG4, SDHD, SOX4, TLR3, NKX3-1, PHF1, BRDT, CDC25C, PDGFC, EFNB2, PTN, NSD3, LGALS4, TSSC4, ACKR3, IL4R, FADD, NCR1,
EED, PHGDH, MEAF6, NCOA3, TAF15, EIF4B, CD9, TANC1, MAML2, RRAS2, C1orf21, TXNDC5, NFIC, IRF2BP2, EYA1, CENPV, TAL1, TMPRSS2, FOLH1, KDM3A, ETV5, PDLIM3, TFRC, MDK, CD81,
CALR, IRF3, GTF2I, MEN1, MICB, SRY, HMOX1, KMT2C, PHC3, FEM1A, LMO1, GPC4, BUB1, BCL2L2, LATS2, ULBP1, TK2, CCNB2, ZBTB34, MAP1LC3B, ITGAX, ESS2, TGFBR1, GATA4, FAS,
MYH3, NGF, IL2RG, ELK4, KIF5B, USP7, TNNT1, CEP70, ERVFRD-1, NUMBL, PBRM1, C4A, FOSL1, HES1, HDAC11, ANXA8, DLL4, FGFRL1, SMARCD3, SQSTM1, ERV3-1, NOTCH4, MAP2K6, GLIS2, FBXO32,
SMARCA5, MMUT, KLRD1, CD7, PPP1CB, WNT2, HES6, IGF2BP3, MEF2B, PGF, MRAS, CASP7, ULK3, FOXP1, ICAM5, BOC, CXCL9, TARBP2, BMP2, MMP7, DEPTOR, HNRNPD, FEM1C, TTN, FOXA2,
CHUK, TEAD2, TP53BP1, TSC1, LGR5, SIRPA, HEY2, CDH5, TUG1, SMARCE1, SPARC, HHAT, TGFA, MAPK14, TCF4, MAD2L1, RUNX3, HCST, NFE2L2, IKZF1, ATR, CALM3, CDK5, NDRG1, BARD1,
TGFB2, SMYD1, QKI, NT5E, NUMB, CD69, EFNA1, KDM5A, HSPA5, PI4KB, KLRC1, SFRP1, BUB3, XPO1, ASPG, ATG5, MN1, IRF1, TIGIT, IL13RA2, CR1, NECTIN2, ZBTB10, POLE, MAX,
CDKN2C, RASA2, SS18L1, BCAR1, ZNF444, ROCK1, COL18A1, MAPK7, RHOC, PEG3, PCGF1, CNTN6, NBN, RNF2, SAV1, REL, TNFSF11, TRIP13, TIMP3, CTAG2, STAU1, RRAS, RTL10, CCL3, BAIAP2L1,
LYN, RAD51C, DDX5, DAPK1, GATA2, CCN6, SLCO6A1, RASSF3, ARAF, SST, SP3, RAB3IP, PLK2, ZFP64, SELL, CCN5, MCAM, ACTL10, IL18, ZBTB4, CCR7, DDX3X, FOXC1, CD2, ENO1,
CD177, PGM1, PIPOX, PI3, ERCC3, CDH11, ANKRD1, FSCN1, FLT3LG, ALCAM, E2F7, CYP3A5, SOX11, CTRL, TOP2B, ARNT, PRR5, RAD21, KDM6B, SERPINE1, SDHAF2, SKP1, IL17A, TEAD4, DDR2,
DLL3, FYN, ATG7, HMGB1, MX1, SFPQ, JAK3, BBC3, DOT1L, PTPRD, IFNA17, EFNB1, TDP1, TET2, PRMT1, ACTA1, PCBP2, POU3F3, TIMP2, TNFRSF1A, PRPH2, FOXP4, CKAP5, NSD1, NCR3LG1,
SOX6, IL11, GATA1, XAGE1A, CAV3, EPHA4, CTTN, MAP3K1, CENPF, CDK12, EPHA1, UTRN, IFNA10, DNAJB1, TXN, TIMP1, RBFOX1, MATN3, GJA1, PRKCI, PPM1D, HNMT, EPO, CFL1, SETDB1,
CCR5, VEGFD, TSPAN31, CALML3, STEAP1, IL3RA, CYP19A1, TNNI1, EGR2, MAVS, CTCFL, SMARCD1, CALML4, NR4A2, BTK, MYBL2, ID2, G3BP1, TIE1, MVP, PTPRB, FAT1, STK4, IFNAR1, ITGA2,
MMP3, CRK, AVIL, GATA6, MAPK8IP1, STK3, ARF1, STIM2, CALML6, MYH9, FOXN1, SIRT2, IFNA4, TAGLN2, CALML5, IFNA21, IGFBP4, GSTP1, PABPC1, DHFR, VGLL1, STUB1, MMP10, RCOR1, MYH11,
ARG2, IFNA5, NAMPT, ITGA6, RRM1, SFRP2, TNNI2, CFL2, RRBP1, ITGAV, PIP, ERCC2, HSPB3, BDNF, KAT5, IFNA7, CDC6, LTF, ODC1, SLC25A37, RND3, IFNA8, LMO2, ADAM12, GLG1,
POMC, IFNA13, E2F2, KDM4A, ADAM17, TAF9, TLE4, CAPN3, LRP5, RHOB, TLR9, NSD2, GNA11, MAP3K5, BIRC3, CA6, HSPA8, IFNA16, FUBP1, TEAD3, ESR2, AMOT, IFNA14, IFNA6, ITGB3,
SMARCD2, GRM4, AFF1, MKI67, XRCC1, OTX2, LGALS3, SIRAL1, OIP5, RARB, TYMS, MAP2K4, FCGRT, MSH3, EEF2, VWF, SMAD7, CCDC6, LASP1, XAGE2, PLG, TIA1, FANCI, YEATS4, RPS6KA3,
RNH1, KHDRBS1, STK10, CEBPB, GSK3A, CIC, TCL1A, DUXA, RYR1, EZHIP, ETV7, FRG2, HCLS1, CXCL2, FOXL1, ROCK2, APC, TIMM50, PAK1, SLC2A4, PGK1, PPFIBP1, EIF2S1, POSTN, DTL,
TG, ULBP3, PPP2R1A, VTN, DDX1, EPHB3, GNRH1, GNAQ, WNT7A, HSPB2, MAPK11, KIF3A, SSTR2, SLFN11, TBL1X, KREMEN1, HMGCR, NAPSA, NELL1, MAGEC2, CDK8, PTH, MYH4, DMRT2, CHKA,
FOXD3, MRTFB, AGO1, CASP10, DAG1, LIMK1, ARID2, PIWIL2, MYMK
